Organism: Mus musculus
Source: miEAA, miRTarBase mature

microRNAs (13):
- mmu-miR-1195
- mmu-miR-1199-5p
- mmu-miR-153-3p
- mmu-miR-1896
- mmu-miR-1950
- mmu-miR-290a-5p
- mmu-miR-292a-5p
- mmu-miR-3089-5p
- mmu-miR-376c-3p
- mmu-miR-5119
- mmu-miR-5135
- mmu-miR-665-3p
- mmu-miR-804

microRNA set: Plekhh1
